autosomal recessive intellectual developmental disorder 34
Rattus norvegicus, Alliance of Genome Resources disease annotations

An autosomal recessive intellectual developmental disorder that has material basis in homozygous or compound heterozygous mutation in the CRADD gene on chromosome 12q22.

Identifier: DOID:0081200
Synonyms: autosomal recessive intellectual developmental disorder 34 with variant lissencephaly; autosomal recessive mental retardation 34 with variant lissencephaly; CRADD-RELATED CONDITION; INTELLECTUAL DISABILITY, AUTOSOMAL RECESSIVE 34; MRT34
Parent terms: is a lissencephaly; is a autosomal recessive intellectual developmental disorder
Evidence codes: IEA electronic annotation

Associated genes (1):
- Cradd (CARD and death domain containing adaptor protein): implicated via orthology, IEA based on CRADD (Hsa)
